# sex cord-gonadal stromal tumor

Organism: Homo sapiens
Source: Harmonizome dataset DISEASES Text-mining Gene-Disease Association Evidence Scores
Set type: disease
Association: gene-disease associations from automated text-mining of biomedical literature
Measurement: association by text-mining

A reproductive organ cancer that is located_in the sex cord-derived tissues of the ovary and testis. (Human Disease Ontology, DOID_192)

Genes (88):
- INHA (inhibin subunit alpha)
- CALB2 (calbindin 2)
- FOXL2 (forkhead box L2)
- NR5A1 (nuclear receptor subfamily 5 group A member 1)
- GDF9 (growth differentiation factor 9)
- NR5A2 (nuclear receptor subfamily 5 group A member 2)
- CD99 (CD99 molecule (Xg blood group))
- TTF1 (transcription termination factor 1)
- MLANA (melan-A)
- AMHR2 (anti-Mullerian hormone receptor type 2)
- BMPR1B (bone morphogenetic protein receptor type 1B)
- WT1 (WT1 transcription factor)
- AFP (alpha fetoprotein)
- BMP15 (bone morphogenetic protein 15)
- KRT7 (keratin 7)
- STAR (steroidogenic acute regulatory protein)
- HTRA3 (HtrA serine peptidase 3)
- HSD3B1 (hydroxy-delta-5-steroid dehydrogenase, 3 beta- and steroid delta-isomerase 1)
- AMH (anti-Mullerian hormone)
- GNRH1 (gonadotropin releasing hormone 1)
- CTNNB1 (catenin beta 1)
- RMI2 (RecQ mediated genome instability 2)
- ESR1 (estrogen receptor 1)
- ENO2 (enolase 2)
- TP53 (tumor protein p53)
- POU5F1 (POU class 5 homeobox 1)
- BMPR1A (bone morphogenetic protein receptor type 1A)
- RMI1 (RecQ mediated genome instability 1)
- SYP (synaptophysin)
- FST (follistatin)
- PGR (progesterone receptor)
- SMAD5 (SMAD family member 5)
- NCAM1 (neural cell adhesion molecule 1)
- AMER1 (APC membrane recruitment protein 1)
- CCL25 (C-C motif chemokine ligand 25)
- DICER1 (dicer 1, ribonuclease III)
- HTRA1 (HtrA serine peptidase 1)
- NR0B1 (nuclear receptor subfamily 0 group B member 1)
- KRT4 (keratin 4)
- PTEN (phosphatase and tensin homolog)
- TERT (telomerase reverse transcriptase)
- DVL1 (dishevelled segment polarity protein 1)
- FZD4 (frizzled class receptor 4)
- AR (androgen receptor)
- KRT20 (keratin 20)
- LTB4R (leukotriene B4 receptor)
- ST14 (ST14 transmembrane serine protease matriptase)
- NME1 (NME/NM23 nucleoside diphosphate kinase 1)
- DLL4 (delta like canonical Notch ligand 4)
- CASP8 (caspase 8)
- KRT8 (keratin 8)
- CHGA (chromogranin A)
- SALL4 (spalt like transcription factor 4)
- HES5 (hes family bHLH transcription factor 5)
- SMAD3 (SMAD family member 3)
- ALPG (alkaline phosphatase, germ cell)
- ALPP (alkaline phosphatase, placental)
- ALPL (alkaline phosphatase, biomineralization associated)
- STK11 (serine/threonine kinase 11)
- PIN1 (peptidylprolyl cis/trans isomerase, NIMA-interacting 1)
- PADI4 (peptidyl arginine deiminase 4)
- HDAC4 (histone deacetylase 4)
- MCM8 (minichromosome maintenance 8 homologous recombination repair factor)
- HTRA2 (HtrA serine peptidase 2)
- KRT5 (keratin 5)
- FSCN3 (fascin actin-bundling protein 3)
- SOX9 (SRY-box transcription factor 9)
- FSCN2 (fascin actin-bundling protein 2, retinal)
- PCNA (proliferating cell nuclear antigen)
- AMD1 (adenosylmethionine decarboxylase 1)
- ESR2 (estrogen receptor 2)
- DSP (desmoplakin)
- CSH1 (chorionic somatomammotropin hormone 1)
- CSH2 (chorionic somatomammotropin hormone 2)
- IGFBP2 (insulin like growth factor binding protein 2)
- PIDD1 (p53-induced death domain protein 1)
- EWSR1 (EWS RNA binding protein 1)
- NES (nestin)
- IGF1 (insulin like growth factor 1)
- POMC (proopiomelanocortin)
- MMP10 (matrix metallopeptidase 10)
- FSHR (follicle stimulating hormone receptor)
- TICAM2 (TIR domain containing adaptor molecule 2)
- BMP4 (bone morphogenetic protein 4)
- NKD1 (NKD inhibitor of Wnt signaling pathway 1)
- SMUG1 (single-strand-selective monofunctional uracil-DNA glycosylase 1)
- BMPR2 (bone morphogenetic protein receptor type 2)
- TNFSF10 (TNF superfamily member 10)
